Set: down PDGF PTP1B KO vs wt MEF (Mouse) [18515860]
Species: Mus musculus
Database: Enrichr library SILAC Phosphoproteomics
Study: PMID:18515860
Set type: proteins whose phosphorylation changes after a perturbation
Resource: http://amp.pharm.mssm.edu/lib/keacommandline.jsp

Genes (23):
Axl Bcar1 Cav1 Cdk2 Efnb2 Epha2 Epha4 Ephb2 Ephb4 Fgfr1 Gab1 Git1 Kirrel1 Mapk3 Pdgfa Peak1 Ptk2 Pxn Rin1 Shb Slc38a2 Tfrc Tns2
